GO0033673 negative regulation of kinase activity
Rattus norvegicus, miEAA, miRWalk GO mature

microRNAs (2):
- rno-miR-222-3p
- rno-miR-221-3p
